Disease: Charcot-Marie-Tooth disease X-linked dominant 1
Species: Xenopus tropicalis
Database: Alliance of Genome Resources disease annotations
Description: A Charcot-Marie-Tooth disease X-linked that has material basis in hemizygous or heterozygous mutation in the GJB1 gene on chromosome Xq13.
Identifier: DOID:0110209
Synonyms: Charcot-Marie-Tooth Disease, X-Linked, 1; CHARCOT-MARIE-TOOTH-LIKE DISEASE; Charcot-Marie-Tooth Neuropathy, X-Linked, 1; Charcot-Marie-Tooth neuropathy X-linked dominant 1; Charcot-Marie-Tooth peroneal muscular atrophy, X-linked; CMT1X
Parent terms: is a Charcot-Marie-Tooth disease type X; is a X-linked dominant disease
Evidence codes: IEA electronic annotation

Associated genes (1):
- gjb1 (gap junction protein beta 1): implicated via orthology, IEA based on GJB1 (Hsa), Gjb1 (Mmu)
